ZBTB26 (zinc finger and BTB domain containing 26) (part 1 of 5)
Homo sapiens, GTRD 20.06

Method: at least one ChIP-seq meta-cluster of the factor in the promoter, -1000 to +100 bp from the transcription start site

Bound genes (14495):
A1BG, A1BG-AS1, A2M, A2M-AS1, AAAS, AACS, AADAT, AAGAB, AAK1, AAMP, AANAT, AAR2, AARD, AARSD1, AASDHPPT, AATF, ABAT, ABCA11P, ABCA15P, ABCA17P, ABCA2, ABCA3, ABCA5, ABCA7, ABCB1,
ABCB10, ABCB4, ABCB6, ABCB9, ABCC1, ABCC10, ABCC4, ABCC5, ABCC6, ABCC6P2, ABCD1, ABCD2, ABCD3, ABCD4, ABCE1, ABCF1, ABCF2, ABCF3, ABCG1, ABCG2, ABCG4, ABHD10, ABHD11, ABHD12, ABHD13,
ABHD14A, ABHD14A-ACY1, ABHD14B, ABHD15, ABHD16A, ABHD17A, ABHD17B, ABHD17C, ABHD18, ABHD3, ABHD5, ABHD8, ABI2, ABITRAM, ABL1, ABL2, ABLIM1, ABLIM2, ABLIM3, ABR, ABRACL, ABRAXAS1, ABT1, ABTB3, AC001226.1,
AC002094.4, AC002128.2, AC002310.2, AC002310.4, AC002456.1, AC002470.1, AC003101.2, AC003102.1, AC004156.1, AC004233.1, AC004233.2, AC004522.3, AC004771.3, AC004771.4, AC004803.1, AC004825.2, AC004839.2, AC004854.2, AC004895.1, AC004908.2, AC005224.1, AC005229.4, AC005280.1, AC005288.1, AC005332.1,
AC005332.4, AC005342.1, AC005486.1, AC005523.1, AC005597.1, AC005614.1, AC005625.1, AC005696.1, AC005746.2, AC005759.1, AC005779.2, AC005785.1, AC005786.2, AC005920.1, AC006026.3, AC006058.3, AC006116.9, AC006213.2, AC006449.6, AC006483.2, AC007029.1, AC007250.1, AC007375.3, AC007405.2, AC007405.3,
AC007563.2, AC007601.2, AC007663.3, AC007663.4, AC007686.3, AC007780.1, AC007834.1, AC007881.3, AC008060.2, AC008115.1, AC008403.3, AC008406.3, AC008434.1, AC008443.4, AC008572.1, AC008592.2, AC008608.2, AC008622.2, AC008686.1, AC008734.2, AC008735.1, AC008735.2, AC008738.1, AC008764.6, AC008897.2,
AC009061.1, AC009065.7, AC009097.4, AC009126.1, AC009133.2, AC009133.4, AC009163.7, AC009269.5, AC009309.1, AC009403.2, AC009560.1, AC009570.1, AC009812.1, AC009961.1, AC010198.1, AC010205.1, AC010223.1, AC010271.2, AC010319.3, AC010319.5, AC010327.5, AC010333.3, AC010336.1, AC010487.3, AC010504.1,
AC010654.1, AC010735.2, AC010761.2, AC010761.5, AC010907.2, AC010913.1, AC010976.1, AC010997.3, AC010997.5, AC011445.2, AC011466.1, AC011468.5, AC011474.2, AC011500.3, AC011815.1, AC012150.1, AC012306.2, AC012313.7, AC012313.9, AC012358.3, AC012366.1, AC012368.1, AC012485.1, AC012506.2, AC012531.1,
AC012615.1, AC013394.1, AC013726.1, AC013731.1, AC015802.4, AC015802.5, AC015813.1, AC015813.4, AC015849.2, AC015871.4, AC015912.3, AC016027.1, AC016257.1, AC016405.2, AC016526.4, AC016590.1, AC016738.1, AC016773.1, AC017002.1, AC017083.1, AC017100.1, AC018553.2, AC018653.1, AC018730.1, AC018926.2,
AC019131.1, AC020558.1, AC020659.2, AC020910.5, AC020922.4, AC020931.1, AC021016.3, AC021188.1, AC021594.2, AC022007.1, AC022087.1, AC022098.2, AC022113.1, AC022146.2, AC022154.1, AC022182.1, AC022364.1, AC022400.4, AC022498.1, AC022509.3, AC022509.4, AC022613.2, AC022784.3, AC023389.1, AC023790.2,
AC024267.6, AC024560.3, AC024575.1, AC025048.1, AC025262.1, AC025271.3, AC025287.2, AC025442.1, AC026191.1, AC026202.2, AC026202.3, AC026401.1, AC026471.1, AC026691.1, AC026770.1, AC026803.2, AC027018.1, AC027031.2, AC027088.2, AC027290.1, AC027307.1, AC027307.3, AC027449.1, AC027644.3, AC027682.6,
AC034102.3, AC034102.6, AC040914.1, AC040934.1, AC048341.2, AC051619.8, AC053503.5, AC064801.1, AC064807.3, AC067750.1, AC067930.1, AC068205.1, AC068205.2, AC068473.5, AC068580.1, AC068724.1, AC068790.6, AC068831.6, AC069148.1, AC069185.1, AC069213.1, AC073046.1, AC073050.1, AC073263.2, AC073283.2,
AC073389.1, AC073508.3, AC073842.2, AC073896.4, AC073957.1, AC074032.1, AC074044.1, AC074050.2, AC074138.1, AC074212.1, AC074286.1, AC074327.1, AC078802.1, AC078846.1, AC078909.1, AC078929.1, AC079305.1, AC079305.3, AC079336.1, AC079447.1, AC079610.1, AC079790.1, AC079834.2, AC080013.5, AC080188.1,
AC083843.2, AC083880.1, AC084125.1, AC084809.1, AC087164.1, AC087239.1, AC087286.1, AC087289.2, AC087388.1, AC087521.3, AC087623.2, AC087752.3, AC090115.1, AC090229.1, AC090360.1, AC090527.3, AC090607.5, AC090630.1, AC090826.2, AC090844.2, AC090912.1, AC091045.1, AC091133.3, AC091212.1, AC091271.1,
AC091564.2, AC091965.1, AC092117.1, AC092119.3, AC092140.1, AC092143.2, AC092171.4, AC092295.1, AC092468.1, AC092675.2, AC092720.1, AC092803.1, AC092807.3, AC092944.1, AC093152.1, AC093503.1, AC093512.1, AC093677.2, AC093702.1, AC093752.2, AC093904.1, AC096536.2, AC096920.1, AC097358.2, AC097639.1,
AC098614.1, AC098850.2, AC098934.4, AC099343.2, AC099811.5, AC100778.1, AC100778.2, AC100778.3, AC100793.2, AC100835.1, AC103591.3, AC103702.1, AC103724.3, AC103740.2, AC103925.1, AC103952.1, AC104472.1, AC104506.1, AC104564.2, AC104564.3, AC104564.4, AC104653.2, AC104662.2, AC105020.6, AC105137.2,
AC105935.1, AC106028.2, AC106028.4, AC106739.1, AC106789.1, AC106795.3, AC106874.1, AC107241.1, AC107373.2, AC108002.1, AC108134.2, AC108142.1, AC108752.1, AC110285.5, AC110769.2, AC112236.2, AC112907.1, AC113398.2, AC114271.1, AC114401.1, AC114730.1, AC114956.1, AC114956.3, AC116021.1, AC116025.2,
AC116351.2, AC117394.2, AC118553.1, AC118755.2, AC120024.1, AC120498.9, AC121338.2, AC121757.1, AC124784.1, AC126177.3, AC126763.1, AC126768.1, AC126768.2, AC127002.2, AC128687.2, AC128707.1, AC130343.2, AC131254.2, AC132217.1, AC132872.1, AC132872.2, AC133550.3, AC133552.5, AC134043.2, AC134349.1,
AC134682.1, AC134772.1, AC135048.3, AC135050.5, AC135178.4, AC137579.1, AC137579.2, AC137590.2, AC137630.3, AC138207.4, AC138466.1, AC138932.2, AC139149.1, AC139493.2, AC139530.1, AC142472.1, AC145285.2, AC145285.3, AC145285.6, AC147067.1, AC211433.2, AC211476.2, AC233280.1, AC233992.3, AC239799.1,
AC242426.2, AC242426.3, AC243571.2, AC243585.2, AC243829.1, AC243960.1, AC244453.2, AC245014.1, AC245014.3, AC245041.2, AC245140.2, AC254629.1, AC254633.1, ACAA1, ACAA2, ACACA, ACAD11, ACAD8, ACAD9, ACADL, ACADM, ACADS, ACADVL, ACAP2, ACAP3,
ACAT1, ACAT2, ACBD4, ACBD5, ACBD7, ACCS, ACD, ACE, ACER2, ACHE, ACIN1, ACKR2, ACLY, ACO2, ACOT1, ACOT11, ACOT7, ACOX1, ACOX2, ACOX3, ACOXL, ACP1, ACP2, ACP6, ACP7,
ACSF3, ACSL1, ACSL3, ACSL4, ACSL5, ACSL6, ACSL6-AS1, ACSM2A, ACSM2B, ACSM5, ACSS2, ACSS3, ACTA2, ACTB, ACTG1, ACTG1P25, ACTL6A, ACTL6B, ACTN1, ACTN1-DT, ACTN2, ACTN3, ACTN4, ACTR10, ACTR1B,
ACTR3, ACTR3C, ACTR5, ACTR6, ACTR8, ACTRT3, ACVR1, ACVR1B, ACVR1C, ACVR2A, ACVR2B, ACY1, ACYP1, ACYP2, ADA, ADAM10, ADAM11, ADAM12, ADAM15, ADAM19, ADAM22, ADAM23, ADAM28, ADAM9, ADAMDEC1,
ADAMTS1, ADAMTS12, ADAMTS15, ADAMTS16, ADAMTS16-DT, ADAMTS17, ADAMTS18, ADAMTS19, ADAMTS20, ADAMTS3, ADAMTS9, ADAMTSL3, ADAMTSL4, ADAMTSL5, ADAP2, ADAR, ADARB1, ADAT1, ADAT2, ADAT3, ADCK1, ADCK2, ADCK5, ADCY1, ADCY3,
ADCY6, ADCY6-DT, ADCY7, ADCY9, ADCYAP1, ADD1, ADD3, ADD3-AS1, ADGB, ADGB-DT, ADGRA1, ADGRA2, ADGRA3, ADGRB2, ADGRB3, ADGRE3, ADGRG6, ADGRG7, ADGRL1, ADGRL1-AS1, ADGRL3, ADGRV1, ADH5, ADHFE1, ADIPOR1,
ADIPOR2, ADISSP, ADK, ADM, ADNP, ADNP-AS1, ADNP2, ADO, ADORA1, ADORA2A, ADORA2B, ADPGK, ADPGK-AS1, ADPRM, ADPRS, ADRA1A, ADRA1B, ADRA1D, ADRA2B, ADRA2C, ADRB1, ADRM1, ADSL, ADSS1, ADSS2,
AEBP2, AF106564.1, AF111167.1, AF129408.1, AF213884.3, AFAP1L1, AFAP1L2, AFDN, AFF1, AFF3, AFF4, AFF4-DT, AFG1L, AFG2A, AFG3L1P, AFG3L2, AFMID, AGA, AGAP1, AGAP2, AGAP3, AGBL4, AGBL5, AGBL5-AS1, AGFG1,
AGFG2, AGGF1, AGK, AGK-DT, AGL, AGMAT, AGO2, AGO3, AGPAT1, AGPAT2, AGPAT3, AGPAT5, AGPS, AGPS-DT, AGRN, AGTPBP1, AHCTF1, AHCY, AHCYL1, AHCYL2, AHDC1, AHI1, AHI1-DT, AHNAK, AHRR,
AHSA2P, AHSG, AIDA, AIF1L, AIFM1, AIFM1P1, AIFM2, AIG1, AIMP2, AIP, AIRIM, AJ003147.1, AJ003147.2, AJUBA, AK1, AK2, AK3, AK4, AK5, AK6, AK7, AK9, AKAIN1, AKAP1, AKAP1-DT,
AKAP10, AKAP11, AKAP12, AKAP13, AKAP17A, AKAP19, AKAP2, AKAP7, AKAP8, AKAP9, AKIP1, AKIRIN1, AKIRIN2, AKNAD1, AKR1A1, AKR1B1, AKR1C1, AKR1C3, AKR1D1, AKR7A2, AKT1, AKT2, AKT3, AKTIP, AL008718.2,
AL008733.1, AL020996.1, AL020997.2, AL021878.2, AL022313.2, AL022323.2, AL023581.1, AL023693.1, AL023803.3, AL023806.1, AL023881.1, AL031283.3, AL031432.3, AL031665.2, AL031775.1, AL031848.2, AL033528.2, AL034428.1, AL035420.3, AL035701.1, AL049597.2, AL049612.1, AL049780.2, AL049796.1, AL049874.3,
AL050403.2, AL080276.2, AL109614.1, AL109811.4, AL109945.1, AL109976.1, AL117332.1, AL117335.1, AL117379.1, AL121761.1, AL121906.1, AL121944.1, AL121970.1, AL121992.2, AL132642.1, AL132711.1, AL133346.1, AL133396.2, AL135818.2, AL135905.1, AL136131.3, AL136172.1, AL136301.1, AL136309.4, AL137009.1,
AL137060.3, AL137802.2, AL137856.1, AL138762.1, AL138767.1, AL138831.1, AL138831.2, AL138966.2, AL138995.1, AL139035.1, AL139099.1, AL139099.4, AL139120.1, AL139230.1, AL139288.1, AL139383.1, AL139384.2, AL139412.1, AL139424.1, AL157400.5, AL157813.1, AL157904.1, AL158055.1, AL158211.3, AL160035.1,
AL160291.1, AL160313.1, AL160411.1, AL161756.1, AL161772.1, AL161785.3, AL161937.1, AL162171.1, AL162311.3, AL162386.2, AL162412.1, AL162497.1, AL162591.2, AL162595.2, AL162713.1, AL353708.1, AL353708.3, AL353771.1, AL353801.3, AL353803.2, AL354811.1, AL354892.1, AL355001.2, AL355075.4, AL355472.2,
AL355581.1, AL355870.1, AL356310.1, AL356488.2, AL356652.1, AL356859.1, AL357078.1, AL357314.1, AL358472.4, AL358473.1, AL358613.2, AL358933.1, AL359182.1, AL359317.1, AL359397.1, AL359710.1, AL359711.2, AL359878.1, AL359915.1, AL360270.3, AL365295.1, AL365436.2, AL390195.1, AL390294.1, AL390866.1,
AL391262.1, AL391834.1, AL392046.1, AL392172.1, AL442128.2, AL445685.1, AL449266.1, AL449423.1, AL450344.3, AL450992.1, AL451085.1, AL512380.2, AL512604.3, AL513211.1, AL513320.1, AL590666.3, AL590787.1, AL591845.1, AL592071.1, AL592494.2, AL596094.1, AL596188.1, AL627171.1, AL645608.7, AL645608.8,
AL645941.1, AL662791.1, AL663074.1, AL691403.2, AL691432.2, AL731577.2, AL732314.6, ALAD, ALAS1, ALB, ALCAM, ALDH18A1, ALDH1A2, ALDH1A3, ALDH1L1, ALDH2, ALDH3A1, ALDH3A2, ALDH4A1, ALDH5A1, ALDH7A1, ALDH9A1, ALDOA, ALG1, ALG10,
ALG10B, ALG11, ALG13, ALG14, ALG2, ALG3, ALG5, ALG6, ALG8, ALG9, ALK, ALKAL1, ALKAL2, ALKBH1, ALKBH2, ALKBH3, ALKBH3-AS1, ALKBH4, ALKBH5, ALKBH7, ALMS1, ALOX12B, ALOX15, ALOX5, ALS2,
ALS2CL, ALX4, ALYREF, AMACR, AMBP, AMBRA1, AMD1, AMDHD1, AMDHD2, AMER3, AMIGO1, AMIGO2, AMMECR1, AMMECR1L, AMN1, AMN1-AS1, AMOT, AMOTL1, AMOTL2, AMPD3, AMPH, AMT, AMZ2, AMZ2P1, ANAPC1,
ANAPC10, ANAPC11, ANAPC13, ANAPC16, ANAPC2, ANAPC4, ANAPC5, ANG, ANGEL1, ANGEL2, ANGPTL1, ANGPTL6, ANGPTL8, ANK1, ANK2, ANK3, ANKAR, ANKEF1, ANKFY1, ANKH, ANKHD1, ANKHD1-DT, ANKHD1-EIF4EBP3, ANKLE2, ANKMY1,
ANKMY2, ANKRA2, ANKRD10, ANKRD11, ANKRD12, ANKRD13A, ANKRD13B, ANKRD13C, ANKRD13C-DT, ANKRD13D, ANKRD16, ANKRD17, ANKRD17-DT, ANKRD18B, ANKRD19P, ANKRD2, ANKRD20A3P, ANKRD20A5P, ANKRD20A8P, ANKRD24, ANKRD26, ANKRD27, ANKRD28, ANKRD29, ANKRD31,
ANKRD33B, ANKRD34A, ANKRD34C-AS1, ANKRD36, ANKRD36B, ANKRD36C, ANKRD37, ANKRD40, ANKRD42, ANKRD42-DT, ANKRD44, ANKRD46, ANKRD50, ANKRD52, ANKRD53, ANKRD54, ANKRD62, ANKRD63, ANKRD7, ANKRD9, ANKS1A, ANKS1B, ANKS3, ANKS4B, ANKS6,
ANKZF1, ANLN, ANO10, ANO2, ANO3, ANO4, ANO6, ANO7, ANO8, ANP32A, ANP32B, ANP32E, ANTKMT, ANTXR1, ANXA11, ANXA2, ANXA2R, ANXA2R-AS1, ANXA3, ANXA4, ANXA5, ANXA6, ANXA9, AOPEP, AP000347.2,
AP000350.5, AP000640.1, AP000692.2, AP000697.1, AP000721.2, AP000757.2, AP000769.2, AP000781.1, AP000892.1, AP000894.4, AP000936.1, AP001062.2, AP001107.2, AP001107.5, AP001160.2, AP001160.3, AP001178.1, AP001267.2, AP001269.4, AP001363.2, AP001412.1, AP001437.1, AP001453.1, AP001596.1, AP001619.1,
AP002433.1, AP002478.2, AP002761.2, AP003068.1, AP003068.3, AP003119.3, AP003174.1, AP003396.3, AP003501.1, AP003680.1, AP004609.3, AP005137.2, AP005329.3, AP006287.2, AP006621.1, AP1AR, AP1B1, AP1G2, AP1M1, AP1S1, AP1S2, AP1S3, AP2A1, AP2A2, AP2B1,
AP2M1, AP2S1, AP3B1, AP3B2, AP3D1, AP3M1, AP3M2, AP3S1, AP3S2, AP4B1, AP4E1, AP4M1, AP5B1, AP5M1, AP5S1, AP5Z1, APAF1, APBA1, APBA2, APBA3, APBB1, APBB2, APBB3, APC, APC2,
APCDD1, APCDD1L, APCDD1L-DT, APEH, APEX1, APEX2, APH1B, API5, APIP, APLP1, APLP2, APMAP, APOA1, APOBEC3C, APOBEC3D, APOBEC3F, APOBEC3G, APOC1, APOH, APOL1, APOL2, APOLD1, APOO, APP, APP-DT,
APPBP2, APPL1, APPL2, APRT, APTR, APTX, AQP3, AQP4, AQP4-AS1, AQP7, AQR, ARAP1, ARAP2, ARAP3, ARB2A, AREG, ARF1, ARF3, ARF4, ARF5, ARF6, ARFGAP1, ARFGAP2, ARFGAP3, ARFGEF1,
ARFGEF1-DT, ARFGEF3, ARFIP1, ARFIP2, ARFRP1, ARG2, ARGLU1, ARHGAP1, ARHGAP10, ARHGAP11B-DT, ARHGAP12, ARHGAP17, ARHGAP18, ARHGAP20, ARHGAP21, ARHGAP22, ARHGAP23, ARHGAP24, ARHGAP26, ARHGAP27, ARHGAP27P1-BPTFP1-KPNA2P3, ARHGAP28, ARHGAP29, ARHGAP29-AS1, ARHGAP31,
ARHGAP31-AS1, ARHGAP32, ARHGAP33, ARHGAP4, ARHGAP40, ARHGAP42, ARHGAP44, ARHGAP45, ARHGAP5, ARHGAP6, ARHGDIA, ARHGDIG, ARHGEF1, ARHGEF10, ARHGEF11, ARHGEF12, ARHGEF16, ARHGEF17, ARHGEF18, ARHGEF19, ARHGEF2, ARHGEF2-AS1, ARHGEF2-AS2, ARHGEF25, ARHGEF26,
ARHGEF26-AS1, ARHGEF28, ARHGEF3, ARHGEF37, ARHGEF39, ARHGEF4, ARHGEF40, ARHGEF5, ARHGEF6, ARHGEF7, ARHGEF7-AS2, ARHGEF9, ARID1A, ARID1B, ARID2, ARID3B, ARID4A, ARID4B, ARID5A, ARID5B, ARIH1, ARIH2, ARIH2OS, ARK2C, ARK2N,
ARL1, ARL13B, ARL14EP, ARL15, ARL16, ARL17A, ARL2, ARL2-SNX15, ARL2BP, ARL4A, ARL4C, ARL4D, ARL5A, ARL5B, ARL6, ARL6IP1, ARL6IP4, ARL6IP6, ARL8A, ARL8B, ARLN, ARMC1, ARMC10, ARMC12, ARMC2,
ARMC3, ARMC5, ARMC6, ARMC7, ARMC8, ARMC9, ARMH1, ARMH3, ARMH4, ARNT2, ARNT2-DT, ARPC1A, ARPC1B, ARPC2, ARPC3, ARPC4, ARPC4-TTLL3, ARPC5, ARPC5L, ARPIN, ARPIN-AP3S2, ARPP19, ARRB1, ARRB2, ARRDC1,
ARRDC1-AS1, ARRDC2, ARRDC3, ARRDC3-AS1, ARSA, ARSB, ARSG, ARSK, ART4, ART5, ARV1, ARVCF, ARX, AS3MT, ASAH1, ASAH2B, ASAP1, ASAP1-IT2, ASAP2, ASB1, ASB13, ASB15-AS1, ASB4, ASB6, ASCC1,
ASCC2, ASCC3, ASF1A, ASF1B, ASGR1, ASH1L, ASH2L, ASIC1, ASIC2, ASIC4, ASL, ASNS, ASNSD1, ASPH, ASPHD1, ASPHD2, ASPNAT, ASPSCR1, ASRGL1, ASS1, ASTE1, ASTN2, ASXL1, ASXL2, ASXL3,
ATAD1, ATAD2, ATAD2B, ATAD3A, ATAD3B, ATAD3C, ATAD5, ATAT1, ATE1, ATF1, ATF3, ATF4, ATF5, ATF6, ATF6-DT, ATF7IP, ATF7IP2, ATG10, ATG101, ATG12, ATG13, ATG14, ATG16L1, ATG16L2, ATG3,
ATG4A, ATG4B, ATG4C, ATG4D, ATG5, ATG7, ATG9A, ATIC, ATL1, ATL2, ATL3, ATM, ATMIN, ATN1, ATOH1, ATOH8, ATOSA, ATOSB, ATOX1, ATP10D, ATP11A, ATP11B, ATP11C, ATP12A, ATP13A1,
ATP13A2, ATP13A3, ATP13A4, ATP1A1, ATP1A1-AS1, ATP1A3, ATP1B1, ATP1B2, ATP1B3, ATP23, ATP2A1-AS1, ATP2A2, ATP2A3, ATP2B1, ATP2B2, ATP2C1, ATP4A, ATP5F1A, ATP5F1B, ATP5F1D, ATP5F1E, ATP5MC2, ATP5MC3, ATP5ME, ATP5MF,
ATP5MF-PTCD1, ATP5MGP3, ATP5MJ, ATP5PB, ATP5PD, ATP5PF, ATP5PO, ATP6AP1, ATP6AP1-DT, ATP6AP2, ATP6V0A1, ATP6V0A2, ATP6V0B, ATP6V0C, ATP6V0D1, ATP6V0D1-DT, ATP6V0E1, ATP6V0E2, ATP6V0E2-AS1, ATP6V1A, ATP6V1B1-AS1, ATP6V1B2, ATP6V1C1, ATP6V1C2, ATP6V1D,
ATP6V1E1, ATP6V1E2, ATP6V1G1, ATP6V1G1P2, ATP6V1G2, ATP6V1G2-DDX39B, ATP6V1H, ATP7A, ATP7B, ATP8A2, ATP8B1-AS1, ATP8B2, ATP8B3, ATP9A, ATP9B, ATPAF1, ATPAF2, ATPSCKMT, ATR, ATRAID, ATRN, ATRNL1, ATRX, ATXN1, ATXN10,
ATXN2, ATXN2-AS, ATXN2L, ATXN7, ATXN7L1, ATXN7L2, ATXN7L3, AUNIP, AUP1, AURKA, AURKAIP1, AUTS2, AVEN, AVL9, AVPI1, AVPR1B, AVPR1B-DT, AXDND1, AXIN2, AXL, AZGP1, AZI2, AZIN1, B2M, B3GALNT1,
B3GALNT2, B3GALT4, B3GALT5, B3GALT5-AS1, B3GALT6, B3GALT9, B3GAT1, B3GAT2, B3GAT3, B3GLCT, B3GNT4, B3GNT5, B4GALNT1, B4GALNT3, B4GALT1, B4GALT2, B4GALT3, B4GALT4, B4GALT5, B4GALT6, B4GALT7, B4GAT1, B4GAT1-DT, B9D1, B9D2,
BABAM1, BABAM2, BACC1, BACE1, BACE2, BACH2, BAD, BAG1, BAG2, BAG3, BAG5, BAG6, BAHCC1, BAIAP2, BAIAP2-DT, BAIAP2L1, BAIAP3, BAMBI, BANF1, BANP, BAP1, BARD1, BARHL1, BARHL2, BARX2,
BASP1, BASP1-AS1, BATF3, BAZ1A-AS1, BAZ1B, BAZ2A, BAZ2B, BBC3, BBIP1, BBLN, BBOF1, BBOX1, BBS2, BBS4, BBS5, BBS9, BBX, BCAM, BCAN-AS2, BCAP29, BCAP31, BCAR1, BCAR3, BCAS3, BCAS4,
BCAT1, BCAT2, BCCIP, BCDIN3D, BCDIN3D-AS1, BCKDHA, BCKDK, BCL10, BCL11A, BCL11B, BCL2, BCL2L1, BCL2L11, BCL2L12, BCL2L13, BCL2L2, BCL2L2-PABPN1, BCL3, BCL6, BCL6B, BCL7A, BCL7B, BCL7C, BCL9, BCL9L,
BCLAF1, BCOR, BCORL1, BCR, BCRP8, BDH2, BDNF, BDNF-AS, BEAN1, BECN1, BEGAIN, BEND3, BEND4, BEND5, BEND6, BEST1, BEST2, BET1, BET1L, BEX3, BFAR, BFSP1, BHLHE40, BHLHE40-AS1, BHLHE41,
BICC1, BICD1, BICD2, BICDL1, BICRA, BICRA-AS2, BICRAL, BID, BIN1, BIRC2, BIRC3, BIRC5, BIRC6, BISPR, BIVM, BLACAT1, BLCAP, BLM, BLMH, BLOC1S1, BLOC1S2, BLOC1S3, BLOC1S4, BLOC1S5, BLOC1S5-TXNDC5,
BLOC1S6, BLTP2, BLTP3A, BLTP3B, BLTP3B-DT, BLVRA, BMAL1, BMAL2, BMERB1, BMF, BMI1, BMP1, BMP2K, BMP2K-DT, BMP3, BMP4, BMP6, BMP7, BMP8A, BMP8B, BMPER, BMPR1A, BMPR1B, BMPR2, BMS1,
BMS1P1, BMS1P4, BMS1P4-AGAP5, BNC2, BNC2-AS1, BNIP2, BNIP3, BNIP3L, BOC, BOD1, BOD1L1, BOLA1, BOLA2B, BOLA3, BOLA3-DT, BOP1, BORA, BORCS5, BORCS7, BORCS8, BPGM, BPHL, BPNT1, BPNT2, BPTF,
BRAF, BRAT1, BRCA1, BRCA2, BRCC3, BRD1, BRD10, BRD2, BRD3, BRD3OS, BRD4, BRD8, BRD9, BRF1, BRF2, BRI3, BRICD5, BRINP2, BRIX1, BRK1, BRME1, BRMS1, BRMS1L, BROX, BRPF1,
BRPF3, BRSK2, BRWD1, BRWD3, BSG, BSN, BSN-DT, BST2, BSX, BTAF1, BTBD1, BTBD10, BTBD2, BTBD3, BTBD6, BTBD7, BTBD9, BTD, BTF3L4, BTG1, BTG2, BTG2-DT, BTG3, BTN2A1, BTN3A2,
BTNL12P, BTNL9, BTRC, BUB1B, BUB3, BUD13, BUD13-DT, BUD23, BUD31, BX284668.6, BX323046.1, BZW1, BZW1-AS1, BZW2, C10orf143, C10orf53, C10orf67, C10orf67-AS1, C10orf88, C10orf88B, C10orf95-AS1, C11orf24, C11orf58, C11orf68, C11orf71,
C11orf91, C11orf96, C11orf98, C12orf42, C12orf75, C12orf76, C14orf119, C14orf39, C14orf93, C15orf40, C15orf61, C16orf46, C16orf86, C16orf95, C16orf95-DT, C17orf100, C17orf114, C17orf58, C17orf67, C17orf75, C18orf32, C18orf54, C19orf12, C19orf25, C19orf38,
C19orf47, C19orf48P, C19orf53, C19orf73, C1D, C1GALT1, C1GALT1C1, C1GALT1C1L, C1orf122, C1orf159, C1orf174, C1orf198, C1orf21, C1orf21-DT, C1orf216, C1orf220, C1orf35, C1orf50, C1orf53, C1orf56, C1orf74, C1QBP, C1QL2, C1QL3, C1QL4,
C1QTNF6, C1R, C1S, C2, C21orf58, C21orf91, C22orf23, C22orf39, C22orf46P, C2CD3, C2CD4A, C2CD4C, C2CD5, C2orf15, C2orf42, C2orf68, C2orf72, C2orf76, C2orf92, C3, C3orf38, C3orf52, C3orf70, C3orf80, C4orf33,
C4orf36, C4orf46, C5, C5orf22, C5orf24, C5orf34, C5orf47, C5orf52, C5orf63, C6orf120, C6orf132, C6orf136, C6orf141, C6orf47, C6orf52, C6orf62, C6orf89, C7orf25, C8B, C8G, C8orf33, C8orf34, C8orf58, C8orf76, C8orf82,
C8orf88, C9, C9orf163, C9orf40, C9orf43, C9orf72, C9orf78, C9orf85, CA10, CA12, CA13, CA2, CA5A, CA5BP1, CA8, CAAP1, CAB39, CAB39L, CABCOCO1, CABIN1, CABLES1, CABLES2, CABP1, CABP1-DT, CABYR,
CACFD1, CACHD1, CACNA1D, CACNA1E, CACNA1G, CACNA1H, CACNA2D1, CACNA2D3, CACNB1, CACNB2, CACNB3, CACNB4, CACNG2, CACNG4, CACTIN, CACUL1, CACYBP, CAD, CADM1, CADM2, CADM4, CADPS, CADPS2, CAGE1, CALB1,
CALB2, CALD1, CALM1, CALM2, CALM3, CALML4, CALR, CALU, CAMK1, CAMK1D, CAMK2B, CAMK2D, CAMK2G, CAMK2N1, CAMK4, CAMKK1, CAMKK2, CAMKMT, CAMKV, CAMLG, CAMSAP1, CAMSAP2, CAMSAP3, CAMTA1, CAMTA2,
CAND1, CAND2, CANT1, CANX, CAP1, CAP1P2, CAP2, CAPG, CAPN1, CAPN1-AS1, CAPN10, CAPN10-DT, CAPN12, CAPN14, CAPN15, CAPN2, CAPN7, CAPNS1, CAPRIN1, CAPRIN2, CAPS2, CAPZA1, CAPZA2, CAPZB, CARD10,
CARD19, CARD8, CARF, CARHSP1, CARHSP1-DT, CARM1, CARMIL1, CARMIL2, CARMIL3, CARNMT1, CARS1, CARS2, CASC11, CASC2, CASC3, CASC9, CASD1, CASK, CASKIN1, CASKIN2, CASP2, CASP3, CASP4, CASP6, CASP7,
CASP8, CASP8AP2, CASP9, CAST, CASTOR1, CASTOR3P, CASZ1, CAT, CATSPER2P1, CATSPERB, CATSPERD, CATSPERE, CATSPERG, CAV1, CBFA2T2, CBFB, CBL, CBLL1, CBLL1-AS1, CBLN1, CBLN3, CBR1, CBR3-AS1, CBS, CBX1,
CBX2, CBX3, CBX3P2, CBX4, CBX5, CBX6, CBX7, CBX8, CBY1, CC2D1A, CC2D1B, CC2D2B, CCAR1, CCAR2, CCBE1, CCDC102B, CCDC106, CCDC107, CCDC110, CCDC112, CCDC116, CCDC117, CCDC12, CCDC124, CCDC125,
CCDC126, CCDC127, CCDC134, CCDC136, CCDC137, CCDC138, CCDC14, CCDC142, CCDC144CP, CCDC148, CCDC15, CCDC150, CCDC157, CCDC163, CCDC170, CCDC171, CCDC174, CCDC178, CCDC18, CCDC183-AS1, CCDC192, CCDC22, CCDC24, CCDC25, CCDC28A,
CCDC28A-AS1, CCDC3, CCDC30, CCDC34, CCDC38, CCDC40, CCDC42, CCDC43, CCDC47, CCDC51, CCDC57, CCDC6, CCDC61, CCDC62, CCDC66, CCDC68, CCDC7, CCDC71, CCDC77, CCDC78, CCDC8, CCDC82, CCDC83, CCDC85A, CCDC85C,
CCDC86, CCDC87, CCDC88A, CCDC88B, CCDC88C, CCDC88C-DT, CCDC9, CCDC91, CCDC92, CCDC92B, CCDC97, CCHCR1, CCL20, CCM2, CCM2L, CCN1, CCN2, CCN3, CCNA1, CCNA2, CCNB3, CCNC, CCND1, CCND2, CCND3,
CCNDBP1, CCNE1, CCNE2, CCNG1, CCNG2, CCNH, CCNI, CCNI2, CCNJL, CCNK, CCNL1, CCNL2, CCNO, CCNO-DT, CCNQ, CCNT1, CCNT2, CCNY, CCNYL1, CCP110, CCPG1, CCR10, CCS, CCSAP, CCSER2,
CCT2, CCT3, CCT4, CCT5, CCT6A, CCT6B, CCT6P1, CCT6P3, CCT7, CCT8, CCZ1, CCZ1B, CCZ1P1, CD101-AS1, CD109, CD109-AS1, CD151, CD163L1, CD164, CD24, CD247, CD274, CD276, CD2AP, CD2BP2,
CD300LG, CD320, CD44, CD47, CD55, CD58, CD63, CD63-AS1, CD72, CD81, CD81-AS1, CD83, CD8A, CD9, CD99, CD99L2, CD99P1, CDA, CDAN1, CDC123, CDC14A, CDC14B, CDC16, CDC20B, CDC23,
CDC25A, CDC25B, CDC25C, CDC26, CDC34, CDC37, CDC37L1, CDC37L1-DT, CDC40, CDC42, CDC42BPA, CDC42BPB, CDC42EP1, CDC42EP2, CDC42EP3, CDC42EP4, CDC42SE1, CDC42SE2, CDC50A, CDC6, CDC73, CDCA3, CDCA4, CDCA5, CDCA7,
CDCA7L, CDCA8, CDH13-AS2, CDH16, CDH2, CDH22, CDH23, CDH24, CDH4, CDH7, CDHR2, CDHR3, CDIN1, CDIP1, CDIPT, CDIPTOSP, CDK1, CDK11A, CDK11B, CDK12, CDK13, CDK14, CDK16, CDK17, CDK18,
CDK19, CDK20, CDK2AP2, CDK4, CDK5, CDK5R1, CDK5RAP1, CDK5RAP2, CDK5RAP3, CDK6, CDK6-AS1, CDK7, CDK8, CDK9, CDKAL1, CDKL1, CDKL3, CDKL5, CDKN1A, CDKN1B, CDKN1C, CDKN2A, CDKN2AIP, CDKN2B, CDKN2B-AS1,
CDKN2C, CDKN2D, CDKN3, CDNF, CDO1, CDON, CDPF1, CDR2, CDR2-DT, CDRT15P3, CDS1, CDS2, CDT1, CDV3, CDYL, CDYL-AS1, CDYL2, CEACAM1, CEACAM21, CEBPA, CEBPA-DT, CEBPB-AS1, CEBPG, CEBPZOS, CECR2,
CELF1, CELF2, CELF4, CELF6, CELSR1, CELSR2, CELSR3, CEMIP, CEMIP2, CEMP1, CENATAC, CENPA, CENPBD1P, CENPC, CENPL, CENPM, CENPN, CENPO, CENPP, CENPQ, CENPS, CENPS-CORT, CENPT, CENPU, CENPV,
CENPX, CEP104, CEP112, CEP120, CEP126, CEP131, CEP135, CEP15, CEP152, CEP164, CEP170, CEP170B, CEP19, CEP192, CEP250, CEP295, CEP350, CEP43, CEP44, CEP55, CEP57, CEP57L1, CEP63, CEP68, CEP70,
CEP76, CEP78, CEP83, CEP83-DT, CEP85, CEP89, CEP95, CEP97, CEPT1, CERCAM, CERK, CERKL, CEROX1, CERS2, CERS4, CERS6, CES2, CETN2, CETN3, CETN3-AS1, CFAP119, CFAP144, CFAP184, CFAP20, CFAP206,
CFAP20DC, CFAP210, CFAP221, CFAP251, CFAP298, CFAP298-TCP10L, CFAP36, CFAP410, CFAP418, CFAP418-AS1, CFAP43, CFAP52, CFAP54, CFAP57, CFAP61, CFAP68, CFAP73, CFAP77, CFAP90, CFAP96, CFAP97, CFAP97P1, CFAP99, CFDP1, CFL1,
CFL1P1, CFL2, CFLAR, CGGBP1, CGN, CGNL1, CGREF1, CGRRF1, CH25H, CHAC2, CHAF1A, CHAF1B, CHAMP1, CHCHD1, CHCHD10, CHCHD2, CHCHD3, CHCHD4, CHCHD5, CHCHD6, CHCHD7, CHCT1, CHD1, CHD1L, CHD2,
CHD3, CHD4, CHD5, CHD7, CHD8, CHD9, CHDH, CHEK1, CHEK2, CHERP, CHFR, CHGB, CHIC2, CHID1, CHIT1, CHKA, CHKB, CHKB-CPT1B, CHKB-DT, CHLSN, CHML, CHMP1A, CHMP1B, CHMP2A, CHMP2B,
CHMP3, CHMP4A, CHMP4B, CHMP4C, CHMP5, CHMP6, CHMP7, CHN1, CHN2, CHORDC1, CHP1, CHPF, CHPF2, CHPT1, CHRAC1, CHRD, CHRDL1, CHRDL2, CHRFAM7A, CHRM1, CHRM3, CHRNA3, CHRNA4, CHRNA5, CHRNA7,
CHRNB2, CHRNB4, CHRNE, CHST10, CHST11, CHST12, CHST13, CHST15, CHST3, CHST4, CHST8, CHST9, CHSY1, CHTF18, CHTF8, CHUK, CIAO1, CIAO2B, CIAO3, CIAPIN1, CIB1, CIB2, CIBAR1, CIBAR1-DT, CIC,
CIDEC, CIDECP1, CILK1, CILP2, CIMIP2C, CIMIP6, CIPC, CIRBP, CIRSR, CISD1, CISD2, CISD3, CISH, CISTR, CIT, CITED1, CITED2, CIZ1, CKAP2, CKAP2-DT, CKAP2L, CKAP4, CKAP5, CKB, CKLF,
CKLF-CMTM1, CKMT2-AS1, CKS1B, CLASP1, CLASP2, CLASRP, CLBA1, CLCC1, CLCN2, CLCN3, CLCN4, CLCN5, CLCN6, CLCN7, CLDN1, CLDN12, CLDN14, CLDN14-AS1, CLDN16, CLDN6, CLDN7, CLDND1, CLDND2, CLEC16A, CLEC2L,
CLGN, CLHC1, CLIC1, CLIC4, CLIP1, CLIP2, CLIP4, CLK1, CLK2, CLK3, CLK4, CLMN, CLMP, CLN3, CLN5, CLN6, CLN8, CLN8-AS1, CLNS1A, CLOCK, CLP1, CLPB, CLPP, CLPSL2, CLPTM1L,
CLPX, CLSTN1, CLTA, CLTB, CLTC, CLTCL1, CLU, CLUH, CLUL1, CLVS2, CLXN, CLYBL, CMAS, CMBL, CMC1, CMC2, CMC4, CMPK1, CMPK2, CMTM3, CMTM4, CMTM6, CMTM7, CMTM8, CMTR1,
CMTR2, CNBD2, CNBP, CNDP2, CNGA1, CNIH1, CNIH2, CNIH3, CNIH3-AS2, CNIH4, CNKSR3, CNN2, CNN3, CNNM2, CNNM3, CNNM4, CNOT1, CNOT10, CNOT11, CNOT12, CNOT2, CNOT6, CNOT6L, CNOT7, CNOT8,
CNOT9, CNP, CNPPD1, CNPY2, CNPY3, CNPY4, CNR1, CNRIP1, CNST, CNTD1, CNTFR, CNTLN, CNTN4, CNTNAP1, CNTNAP2, CNTNAP3, CNTNAP5, CNTNAP5-DT, CNTRL, CNTROB, COA1, COA3, COA4, COA5, COA6,
COA6-AS1, COA7, COA8, COASY, COBL, COBLL1, COCH, COG1, COG2, COG4, COG5, COG6, COG7, COG8, COIL, COL12A1, COL13A1, COL14A1, COL16A1, COL17A1, COL19A1, COL1A1, COL21A1, COL25A1, COL25A1-DT,
COL26A1, COL27A1, COL2A1, COL4A1, COL4A2, COL4A3, COL4A4, COL4A5, COL4A6, COL5A1, COL6A2, COL6A4P1, COLCA1, COLEC11, COLGALT1, COLGALT2, COMMD1, COMMD10, COMMD2, COMMD3, COMMD3-BMI1, COMMD4, COMMD5, COMMD6, COMMD7,
COMMD8, COMMD9, COMT, COMTD1, COP1, COPA, COPB1, COPB2, COPB2-DT, COPE, COPG1, COPRS, COPS3, COPS5, COPS6, COPS7A, COPS7B, COPS8, COPS8-DT, COPS9, COPZ1, COPZ2, COQ10A, COQ10B, COQ2,
COQ4, COQ5, COQ6, COQ7, COQ7-DT, COQ8A, COQ8B, COQ9, CORO1A, CORO1B, CORO1C, CORO2A, CORO2B, CORO6, CORO7, CORO7-PAM16, COSMOC, COTL1, COX10, COX10-DT, COX11, COX14, COX15, COX16, COX17,
COX20, COX4I1, COX5A, COX5B, COX6C, COX7A2, COX7A2L, COXFA4, COXFA4L2, COXFA4L3, CPAP, CPB2, CPB2-AS1, CPD, CPE, CPEB1, CPEB1-AS1, CPEB2, CPEB2-DT, CPEB3, CPEB4, CPED1, CPLANE1, CPLANE2, CPLX2,
CPLX3, CPM, CPNE1, CPNE2, CPNE3, CPNE5, CPNE8, CPOX, CPPED1, CPQ, CPS1, CPSF1, CPSF3, CPSF4, CPSF4L, CPSF6, CPSF7, CPT1A, CPT1B, CPT2, CPTP, CPZ, CR2, CRACD, CRACDL,
CRACR2A, CRAMP1, CRAT, CRBN, CRCP, CREB1, CREB3, CREB3L2, CREB3L4, CREB5, CREBBP, CREBL2, CREBRF, CREBZF, CREG2, CRELD1, CRELD2, CREM, CRHR1, CRIM1, CRIM1-DT, CRIP2, CRIP3, CRIPT, CRISPLD1,
CRK, CRKL, CRLF1, CRLF3, CRLS1, CRMP1, CRNKL1, CROCCP2, CROCCP3, CROCCP4, CROT, CRTAC1, CRTAP, CRTC1, CRTC2, CRTC3, CRTC3-AS1, CRY1, CRY2, CRYBB2P1, CRYBG1, CRYBG2, CRYBG3, CRYGC, CRYL1,
CRYM, CRYZL1, CS, CSAD, CSDE1, CSE1L-DT, CSF1, CSGALNACT1, CSGALNACT2, CSGALNACT2-DT, CSK, CSKMT, CSMD2, CSNK1A1, CSNK1D, CSNK1E, CSNK1G2, CSNK1G3, CSNK2A2, CSNK2B, CSPG4, CSPG5, CSPP1, CSRNP2, CSRNP3,
CSRP1, CSRP1-AS1, CSRP2, CST3, CSTB, CSTF1, CSTF2, CSTF3, CSTF3-DT, CT62, CT66, CT70, CT75, CTBP1, CTBP1-DT, CTBP2, CTBP2P4, CTBS, CTCF, CTCFL, CTDNEP1, CTDP1, CTDSP1, CTDSP2, CTDSPL2
